# SLC9A1

Organism: Homo sapiens
Source: miEAA, NPInter mature

microRNAs (32):
- hsa-miR-106b-3p
- hsa-miR-1207-3p
- hsa-miR-1208
- hsa-miR-122-3p
- hsa-miR-125a-3p
- hsa-miR-125b-5p
- hsa-miR-1265
- hsa-miR-1323
- hsa-miR-134-5p
- hsa-miR-140-3p
- hsa-miR-150-3p
- hsa-miR-15b-5p
- hsa-miR-188-3p
- hsa-miR-193b-3p
- hsa-miR-19a-3p
- hsa-miR-19b-1-5p
- hsa-miR-216a-3p
- hsa-miR-3118
- hsa-miR-3138
- hsa-miR-3157-5p
- hsa-miR-3184-3p
- hsa-miR-331-3p
- hsa-miR-339-3p
- hsa-miR-33a-3p
- hsa-miR-3681-3p
- hsa-miR-423-5p
- hsa-miR-424-5p
- hsa-miR-4307
- hsa-miR-495-3p
- hsa-miR-548o-3p
- hsa-miR-574-3p
- hsa-miR-92a-1-5p
